# solid lens vesicle (part 1 of 2)

Organism: Danio rerio
Source: Alliance of Genome Resources curated wild-type expression
Aspect: zebrafish anatomy

Portion of tissue that gives rise to the lens. The lens of the zebrafish forms by delamination of lens placodal cells and not through invagination. This results in a solid spherical mass as opposed to a hollow lens vesicle. Detachment of the solid lens vesicle of zebrafish at 24-26 hpf is accomplished in part by apoptosis, similar to mammals.

Genes expressed here (446):
- fignl2: (Pharyngula:Prim-5, RNA in situ) PMID:33069857
- spon1b: (Pharyngula:Prim-5, RNA in situ) PMID:9441663; (Pharyngula:Prim-5, RNA in situ); 2 more
- skia: (Pharyngula:Prim-5, RNA in situ); (Segmentation:26+ somites, RNA in situ); 1 more
- nr6a1a: (Pharyngula:Prim-5, RNA in situ) PMID:40610405
- sipa1l3: (Segmentation:20-25 somites, RNA in situ) PMID:26231217
- sox1b (SRY-box transcription factor 1b): (Pharyngula:Prim-5, RNA in situ) PMID:30760481; (Pharyngula:Prim-5, RNA in situ) PMID:16408288
- trim71: (Segmentation:26+ somites, RNA in situ); (Segmentation:20-25 somites, RNA in situ); 1 more
- fbp1a: (Segmentation:20-25 somites, RNA in situ); (Segmentation:26+ somites, RNA in situ); 1 more
- col14a1a: (Segmentation:20-25 somites, RNA in situ); (Segmentation:26+ somites, RNA in situ); 2 more
- grifin: (Segmentation:26+ somites, RNA in situ); (Pharyngula:Prim-5, RNA in situ); 1 more
- thumpd3: (Segmentation:20-25 somites, RNA in situ); (Segmentation:26+ somites, RNA in situ); 1 more
- itga6a: (Segmentation:26+ somites, RNA in situ); (Pharyngula:Prim-5, RNA in situ); 1 more
- dacha: (Pharyngula:Prim-5, RNA in situ) PMID:11850192; (Segmentation:20-25 somites, RNA in situ) PMID:11850192
- jak2b: (Pharyngula:Prim-5, RNA in situ) PMID:10515866
- aldocb (aldolase, fructose-bisphosphate C, b): (Pharyngula:Prim-5, RNA in situ); (Segmentation:20-25 somites, RNA in situ); 1 more
- hccsb: (Pharyngula:Prim-5, RNA in situ)
- sox13: (Segmentation:26+ somites, RNA in situ); (Pharyngula:Prim-5, RNA in situ); 1 more
- sb:cb288: (Segmentation:20-25 somites, RNA in situ); (Segmentation:26+ somites, RNA in situ); 1 more
- capn1 (calpain 1): (Segmentation:20-25 somites, RNA in situ); (Pharyngula:Prim-5, RNA in situ); 1 more
- fabp4a: (Segmentation:26+ somites, RNA in situ); (Segmentation:20-25 somites, RNA in situ); 3 more
- fgfrl1a: (Pharyngula:Prim-5, RNA in situ) PMID:18296487
- lim2.3: (Segmentation:26+ somites, RNA in situ); (Segmentation:20-25 somites, RNA in situ); 4 more
- sars1: (Pharyngula:Prim-5, RNA in situ) PMID:19423848
- slc3a2a: (Segmentation:20-25 somites, RNA in situ); (Segmentation:26+ somites, RNA in situ); 1 more
- im:7152557: (Segmentation:20-25 somites, RNA in situ); (Segmentation:26+ somites, RNA in situ); 1 more
- unc119a2: (Pharyngula:Prim-5, RNA in situ) PMID:31055152
- pdap1b (pdgfa associated protein 1b): (Segmentation:20-25 somites, RNA in situ); (Pharyngula:Prim-5, RNA in situ); 1 more
- spry4: (Segmentation:20-25 somites, RNA in situ); (Segmentation:26+ somites, RNA in situ); 1 more
- pbdc1: (Segmentation:20-25 somites, RNA in situ); (Pharyngula:Prim-5, RNA in situ); 1 more
- sephs3: (Segmentation:26+ somites, RNA in situ); (Segmentation:20-25 somites, RNA in situ); 1 more
- timm13: (Segmentation:20-25 somites, RNA in situ); (Pharyngula:Prim-5, RNA in situ); 1 more
- neu4: (Segmentation:26+ somites, RNA in situ); (Segmentation:20-25 somites, RNA in situ); 3 more
- ap3m1 (adaptor related protein complex 3 subunit mu 1): (Pharyngula:Prim-5, RNA in situ); (Segmentation:26+ somites, RNA in situ); 1 more
- bcl2a: (Pharyngula:Prim-5, RNA in situ) PMID:22537491
- aldh18a1: (Segmentation:26+ somites, RNA in situ); (Pharyngula:Prim-5, RNA in situ); 1 more
- glceb: (Pharyngula:Prim-5, RNA in situ) PMID:17195182
- lamb2: (Pharyngula:Prim-5, RNA in situ) PMID:19736328
- itpk1a: (Segmentation:20-25 somites, RNA in situ); (Pharyngula:Prim-5, RNA in situ); 1 more
- abcc5: (Pharyngula:Prim-5, RNA in situ) PMID:20869459
- rhoua: (Segmentation:26+ somites, RNA in situ); (Segmentation:20-25 somites, RNA in situ); 1 more
- noc4l: (Pharyngula:Prim-5, RNA in situ); (Segmentation:20-25 somites, RNA in situ); 1 more
- plpp1a (phospholipid phosphatase 1a): (Pharyngula:Prim-5, RNA in situ); (Segmentation:20-25 somites, RNA in situ); 1 more
- nrl: (Pharyngula:Prim-5, RNA in situ) PMID:15759153
- tob1a: (Pharyngula:Prim-5, RNA in situ) PMID:16890162; (Pharyngula:Prim-5, RNA in situ); 2 more
- msx2b: (Pharyngula:Prim-5, RNA in situ); (Segmentation:26+ somites, RNA in situ); 1 more
- plcd1b: (Segmentation:20-25 somites, RNA in situ); (Pharyngula:Prim-5, RNA in situ); 1 more
- nap1l1: (Segmentation:20-25 somites, RNA in situ); (Segmentation:26+ somites, RNA in situ); 1 more
- sox1a: (Segmentation:26+ somites, RNA in situ); (Pharyngula:Prim-5, RNA in situ) PMID:16408288; 5 more
- hsdl1: (Segmentation:26+ somites, RNA in situ); (Segmentation:20-25 somites, RNA in situ); 1 more
- nxn: (Segmentation:26+ somites, RNA in situ); (Pharyngula:Prim-5, RNA in situ); 1 more
- gadd45ab: (Pharyngula:Prim-5, RNA in situ); (Segmentation:20-25 somites, RNA in situ); 1 more
- llph: (Pharyngula:Prim-5, RNA in situ); (Segmentation:20-25 somites, RNA in situ); 1 more
- adob: (Segmentation:26+ somites, RNA in situ); (Segmentation:20-25 somites, RNA in situ); 1 more
- gtpbp1: (Segmentation:26+ somites, RNA in situ); (Segmentation:20-25 somites, RNA in situ); 1 more
- elovl4b: (Segmentation:26+ somites, RNA in situ); (Pharyngula:Prim-5, RNA in situ); 1 more
- ftsj3 (FtsJ RNA 2'-O-methyltransferase 3): (Segmentation:26+ somites, RNA in situ); (Segmentation:20-25 somites, RNA in situ); 1 more
- msrb1a: (Pharyngula:Prim-5, RNA in situ); (Segmentation:20-25 somites, RNA in situ); 1 more
- si:ch211-152c2.3 (si:ch211-152c2.3): (Segmentation:26+ somites, RNA in situ); (Segmentation:20-25 somites, RNA in situ); 1 more
- sox3: (Segmentation:20-25 somites, RNA in situ) PMID:16408288
- aplp2: (Pharyngula:Prim-5, RNA in situ) PMID:34958801
- hspg2: (Pharyngula:Prim-5, RNA in situ) PMID:31034836
- copb2: (Segmentation:26+ somites, RNA in situ); (Segmentation:20-25 somites, RNA in situ); 1 more
- kdm7aa: (Pharyngula:Prim-5, RNA in situ); (Segmentation:26+ somites, RNA in situ); 1 more
- mien1: (Pharyngula:Prim-5, RNA in situ); (Segmentation:26+ somites, RNA in situ); 1 more
- junba: (Segmentation:20-25 somites, RNA in situ); (Segmentation:26+ somites, RNA in situ); 1 more
- cryba1b: (Larval:Protruding-mouth, RNA in situ) PMID:18356958; (Pharyngula:Prim-25, RNA in situ) PMID:18356958; 9 more
- slc40a1: (Segmentation:26+ somites, RNA in situ); (Pharyngula:Prim-5, RNA in situ); 1 more
- dnajb11: (Segmentation:26+ somites, RNA in situ); (Segmentation:20-25 somites, RNA in situ); 1 more
- dpp3: (Segmentation:26+ somites, RNA in situ); (Segmentation:20-25 somites, RNA in situ); 1 more
- ppp1r14bb: (Pharyngula:Prim-5, RNA in situ); (Segmentation:26+ somites, RNA in situ); 1 more
- hsp90aa1.2: (Pharyngula:Prim-5, RNA in situ); (Segmentation:26+ somites, RNA in situ); 1 more
- mab21l2: (Pharyngula:Prim-5, RNA in situ) PMID:21360786; (Pharyngula:Prim-5, RNA in situ) PMID:11677058; 4 more
- pals1a: (Pharyngula:Prim-5, immunohistochemistry) PMID:33060129
- chmp5b: (Segmentation:26+ somites, RNA in situ); (Pharyngula:Prim-5, RNA in situ); 1 more
- otc (ornithine transcarbamylase): (Pharyngula:Prim-5, RNA in situ) PMID:35906287
- far1: (Segmentation:20-25 somites, RNA in situ); (Segmentation:26+ somites, RNA in situ); 1 more
- sipa1l2a: (Pharyngula:Prim-5, RNA in situ); (Segmentation:26+ somites, RNA in situ); 1 more
- tdh: (Pharyngula:Prim-5, RNA in situ); (Segmentation:26+ somites, RNA in situ); 1 more
- bcl2l1: (Pharyngula:Prim-5, RNA in situ) PMID:22537491
- ccdc85b: (Segmentation:20-25 somites, RNA in situ); (Segmentation:26+ somites, RNA in situ); 1 more
- crygm2d1: (Segmentation:26+ somites, RNA in situ); (Segmentation:20-25 somites, RNA in situ); 1 more
- fgfrl1b: (Segmentation:26+ somites, RNA in situ); (Segmentation:20-25 somites, RNA in situ); 2 more
- samsn1a: (Pharyngula:Prim-5, RNA in situ) PMID:16999953
- sema6d: (Segmentation:26+ somites, RNA in situ); (Segmentation:20-25 somites, RNA in situ); 3 more
- igfbp2a: (Pharyngula:Prim-5, RNA in situ) PMID:19081843
- dkk1a (dickkopf WNT signaling pathway inhibitor 1a): (Pharyngula:Prim-5, RNA in situ) PMID:21889616
- mkxb: (Pharyngula:Prim-5, RNA in situ)
- crygm2d3: (Pharyngula:Prim-5, RNA in situ) PMID:23716667; (Pharyngula:Prim-5, RNA in situ) PMID:18356958; 6 more
- perp (p53 apoptosis effector related to pmp22): (Pharyngula:Prim-5, RNA in situ) PMID:15529176
- optc (opticin): (Pharyngula:Prim-5, RNA in situ) PMID:16458084; (Pharyngula:Prim-5, RNA in situ); 2 more
- mob1bb: (Pharyngula:Prim-5, RNA in situ); (Segmentation:26+ somites, RNA in situ); 1 more
- pabpc4: (Pharyngula:Prim-5, RNA in situ); (Segmentation:20-25 somites, RNA in situ); 1 more
- crygn2: (Segmentation:26+ somites, RNA in situ); (Segmentation:20-25 somites, RNA in situ); 1 more
- kdm5bb: (Segmentation:20-25 somites, RNA in situ); (Pharyngula:Prim-5, RNA in situ); 1 more
- mbnl2: (Pharyngula:Prim-5, RNA in situ)
- atp1a1a.4 (ATPase Na+/K+ transporting subunit alpha 1a, tandem duplicate 4): (Segmentation:20-25 somites, RNA in situ); (Segmentation:26+ somites, RNA in situ); 1 more
- dpm1: (Pharyngula:Prim-5, RNA in situ) PMID:27291147
- myo10l1: (Pharyngula:Prim-5, RNA in situ) PMID:18078791
- elob: (Pharyngula:Prim-5, RNA in situ); (Segmentation:20-25 somites, RNA in situ); 1 more
- mrps17: (Segmentation:20-25 somites, RNA in situ); (Segmentation:26+ somites, RNA in situ); 1 more
- ppp1r13ba: (Pharyngula:Prim-5, RNA in situ); (Segmentation:20-25 somites, RNA in situ); 1 more
- celf1: (Pharyngula:Prim-5, RNA in situ) PMID:23389988; (Pharyngula:Prim-5, RNA in situ) PMID:29565969; 3 more
- aldh2.2: (Pharyngula:Prim-5, RNA in situ); (Segmentation:20-25 somites, RNA in situ); 1 more
- im:7146467: (Segmentation:26+ somites, RNA in situ); (Pharyngula:Prim-5, RNA in situ); 1 more
- gtpbp1l: (Segmentation:26+ somites, RNA in situ); (Segmentation:20-25 somites, RNA in situ); 1 more
- bokb: (Segmentation:20-25 somites, RNA in situ); (Segmentation:26+ somites, RNA in situ); 1 more
- slc11a2: (Segmentation:26+ somites, RNA in situ); (Segmentation:20-25 somites, RNA in situ); 1 more
- hes4 (hes family bHLH transcription factor 4): (Pharyngula:Prim-5, RNA in situ) PMID:32647335
- slc71a1-1: (Pharyngula:Prim-5, RNA in situ) PMID:36124551
- lmo7a: (Pharyngula:Prim-5, RNA in situ) PMID:19035355
- atp1b1a: (Segmentation:26+ somites, RNA in situ); (Pharyngula:Prim-5, RNA in situ); 1 more
- fam13a: (Segmentation:20-25 somites, RNA in situ); (Segmentation:26+ somites, RNA in situ); 1 more
- ell2: (Segmentation:26+ somites, RNA in situ); (Pharyngula:Prim-5, RNA in situ); 1 more
- fgf24: (Pharyngula:Prim-5, RNA in situ); (Segmentation:20-25 somites, RNA in situ); 1 more
- hspb1: (Pharyngula:High-pec, RNA in situ) PMID:18161059; (Pharyngula:Prim-25, RNA in situ) PMID:18161059; 2 more
- ctsf: (Pharyngula:Prim-5, RNA in situ); (Segmentation:26+ somites, RNA in situ); 1 more
- sb:cb166: (Segmentation:20-25 somites, RNA in situ); (Pharyngula:Prim-5, RNA in situ); 1 more
- cryba2b (crystallin, beta A2b): (Pharyngula:Prim-5, RNA in situ); (Pharyngula:Prim-5, RNA in situ) PMID:18356958; 12 more
- pkma (pyruvate kinase M1/2a): (Pharyngula:Prim-5, RNA in situ); (Segmentation:20-25 somites, RNA in situ); 1 more
- chac1: (Segmentation:20-25 somites, RNA in situ); (Pharyngula:Prim-5, RNA in situ); 1 more
- farsb: (Segmentation:20-25 somites, RNA in situ); (Segmentation:26+ somites, RNA in situ); 1 more
- plaa: (Segmentation:20-25 somites, RNA in situ); (Pharyngula:Prim-5, RNA in situ); 1 more
- dspb: (Pharyngula:Prim-5, RNA in situ) PMID:29522173
- rchy1: (Segmentation:26+ somites, RNA in situ); (Pharyngula:Prim-5, RNA in situ); 1 more
- fgfr4: (Pharyngula:Prim-5, RNA in situ) PMID:18296487; (Pharyngula:Prim-5, RNA in situ) PMID:23850987; 1 more
- ralaa (RAS like proto-oncogene Aa): (Segmentation:20-25 somites, RNA in situ); (Segmentation:26+ somites, RNA in situ); 1 more
- coro1ca: (Segmentation:26+ somites, RNA in situ); (Pharyngula:Prim-5, RNA in situ); 1 more
- hspa5: (Pharyngula:Prim-5, RNA in situ) PMID:36576422; (Pharyngula:Prim-5, RNA in situ) PMID:21920315
- mrpl28: (Segmentation:26+ somites, RNA in situ); (Pharyngula:Prim-5, RNA in situ); 1 more
- hdlbpa: (Segmentation:26+ somites, RNA in situ); (Pharyngula:Prim-5, RNA in situ); 1 more
- kyat3.2: (Segmentation:20-25 somites, RNA in situ); (Pharyngula:Prim-5, RNA in situ); 1 more
- gja8b: (Pharyngula:Prim-5, RNA in situ) PMID:17522161
- dnttip2: (Pharyngula:Prim-5, RNA in situ); (Segmentation:26+ somites, RNA in situ); 1 more
- sb:cb62: (Pharyngula:Prim-5, RNA in situ); (Segmentation:26+ somites, RNA in situ); 1 more
- crygm2d12 (crystallin, gamma M2d12): (Pharyngula:Prim-5, RNA in situ) PMID:23716667
- suclg1: (Segmentation:26+ somites, RNA in situ); (Segmentation:20-25 somites, RNA in situ); 1 more
- rbm24a: (Pharyngula:Prim-5, RNA in situ) PMID:22011202; (Pharyngula:Prim-5, RNA in situ) PMID:32170011
- nf2b: (Pharyngula:Prim-5, RNA in situ) PMID:39415595
- pcdh10a: (Pharyngula:Prim-5, RNA in situ) PMID:29604249; (Pharyngula:Prim-5, immunohistochemistry) PMID:29604249
- hsp70.1: (Pharyngula:Prim-5, RNA in situ) PMID:19158429
- rab2a: (Pharyngula:Prim-5, RNA in situ); (Segmentation:26+ somites, RNA in situ); 1 more
- dmxl2: (Pharyngula:Prim-5, RNA in situ); (Segmentation:26+ somites, RNA in situ); 1 more
- mt-nd2: (Segmentation:26+ somites, RNA in situ); (Segmentation:20-25 somites, RNA in situ); 1 more
- mafba: (Segmentation:20-25 somites, RNA in situ) PMID:9425134; (Pharyngula:Prim-5, RNA in situ) PMID:18089288
- aldoaa: (Segmentation:26+ somites, RNA in situ); (Pharyngula:Prim-5, RNA in situ); 1 more
- nr2f6b (nuclear receptor subfamily 2, group F, member 6b): (Segmentation:20-25 somites, RNA in situ); (Pharyngula:Prim-5, RNA in situ); 1 more
- si:dkey-112a7.4: (Segmentation:20-25 somites, RNA in situ); (Segmentation:26+ somites, RNA in situ); 1 more
- lmbrd2a: (Segmentation:26+ somites, RNA in situ); (Pharyngula:Prim-5, RNA in situ); 1 more
- zgc:112052: (Pharyngula:Prim-5, RNA in situ)
- scn4bb: (Segmentation:20-25 somites, RNA in situ); (Pharyngula:Prim-5, RNA in situ); 1 more
- abca1b: (Segmentation:20-25 somites, RNA in situ); (Pharyngula:Prim-5, RNA in situ); 1 more
- im:7138016: (Pharyngula:Prim-5, RNA in situ); (Segmentation:26+ somites, RNA in situ); 1 more
- dnase1l1l: (Segmentation:26+ somites, RNA in situ); (Pharyngula:Prim-5, RNA in situ) PMID:25127661; 3 more
- rgmb: (Pharyngula:Prim-5, RNA in situ); (Segmentation:20-25 somites, RNA in situ); 1 more
- col4a6: (Pharyngula:Prim-5, RNA in situ) PMID:31034836
- lingo1a: (Segmentation:26+ somites, RNA in situ); (Segmentation:20-25 somites, RNA in situ); 1 more
- dnajb1b: (Pharyngula:Prim-5, RNA in situ); (Segmentation:20-25 somites, RNA in situ); 1 more
- gpt2: (Segmentation:26+ somites, RNA in situ); (Pharyngula:Prim-5, RNA in situ); 1 more
- ndst3: (Pharyngula:Prim-5, RNA in situ) PMID:36503154
- calm2a: (Pharyngula:Prim-5, RNA in situ); (Segmentation:20-25 somites, RNA in situ); 1 more
- preb: (Segmentation:26+ somites, RNA in situ); (Segmentation:20-25 somites, RNA in situ); 1 more
- serpinh1b: (Pharyngula:Prim-5, RNA in situ); (Segmentation:20-25 somites, RNA in situ); 1 more
- dnajb6b: (Pharyngula:Prim-5, RNA in situ); (Segmentation:20-25 somites, RNA in situ); 1 more
- sb:cb571: (Segmentation:20-25 somites, RNA in situ); (Segmentation:26+ somites, RNA in situ); 1 more
- galnt11: (Segmentation:26+ somites, RNA in situ); (Segmentation:20-25 somites, RNA in situ); 1 more
- cited2: (Pharyngula:Prim-5, RNA in situ); (Segmentation:20-25 somites, RNA in situ); 1 more
- gorasp1a: (Pharyngula:Prim-5, RNA in situ); (Segmentation:20-25 somites, RNA in situ); 1 more
- pax6a (paired box 6a): (Pharyngula:Prim-5, RNA in situ) PMID:18327763; (Pharyngula:Prim-5, RNA in situ) PMID:1352238; 2 more
- wdr1: (Pharyngula:Prim-5, RNA in situ); (Segmentation:20-25 somites, RNA in situ); 1 more
- arl4cb: (Segmentation:26+ somites, RNA in situ); (Segmentation:20-25 somites, RNA in situ); 1 more
- dhcr24: (Segmentation:26+ somites, RNA in situ); (Segmentation:20-25 somites, RNA in situ); 1 more
- otulina: (Pharyngula:Prim-5, RNA in situ); (Segmentation:20-25 somites, RNA in situ); 1 more
- zgc:109889 (zgc:109889): (Segmentation:26+ somites, RNA in situ); (Pharyngula:Prim-5, RNA in situ); 1 more
- cdk5rap3: (Segmentation:26+ somites, RNA in situ); (Pharyngula:Prim-5, RNA in situ); 1 more
- rab3ip: (Segmentation:26+ somites, RNA in situ); (Pharyngula:Prim-5, RNA in situ); 1 more
- tpi1b: (Pharyngula:Prim-5, RNA in situ); (Segmentation:20-25 somites, RNA in situ); 1 more
- prickle1a: (Segmentation:26+ somites, RNA in situ); (Segmentation:20-25 somites, RNA in situ); 1 more
- hmx4: (Pharyngula:Prim-5, RNA in situ) PMID:17634100; (Pharyngula:Prim-5, RNA in situ) PMID:17236135; 1 more
- slc71a1-2: (Pharyngula:Prim-5, RNA in situ) PMID:36124551
- ywhaqb: (Pharyngula:Prim-5, RNA in situ) PMID:17127101
- trpm3: (Pharyngula:Prim-5, RNA in situ) PMID:23908157
- slc4a2b: (Pharyngula:Prim-5, RNA in situ); (Segmentation:20-25 somites, RNA in situ); 1 more
- diabloa: (Segmentation:26+ somites, RNA in situ); (Segmentation:20-25 somites, RNA in situ); 1 more
- ap1s1 (adaptor related protein complex 1 subunit sigma 1): (Segmentation:26+ somites, RNA in situ); (Pharyngula:Prim-5, RNA in situ); 1 more
- pdlim7: (Pharyngula:Prim-5, RNA in situ) PMID:17937393
- etv4: (Pharyngula:Prim-5, RNA in situ) PMID:9671318; (Pharyngula:Prim-5, RNA in situ); 3 more
- pdcd4b (programmed cell death 4b): (Segmentation:26+ somites, RNA in situ); (Segmentation:20-25 somites, RNA in situ); 1 more
- atp6v1aa: (Segmentation:20-25 somites, RNA in situ); (Pharyngula:Prim-5, RNA in situ); 1 more
- cndp2: (Segmentation:26+ somites, RNA in situ); (Segmentation:20-25 somites, RNA in situ); 1 more
- id:ibd3148: (Pharyngula:Prim-5, RNA in situ)
- cnr1: (Pharyngula:Prim-5, RNA in situ) PMID:35168237
- ephb4b (eph receptor B4b): (Segmentation:26+ somites, RNA in situ); (Segmentation:20-25 somites, RNA in situ); 1 more
- sh3glb2b: (Segmentation:26+ somites, RNA in situ); (Segmentation:20-25 somites, RNA in situ); 1 more
- qkia: (Segmentation:26+ somites, RNA in situ); (Segmentation:20-25 somites, RNA in situ); 1 more
- sema3aa: (Pharyngula:Prim-5, RNA in situ) PMID:32555736; (Pharyngula:Prim-5, RNA in situ) PMID:10386838
- pnp6 (purine nucleoside phosphorylase 6): (Segmentation:26+ somites, RNA in situ); (Segmentation:20-25 somites, RNA in situ); 1 more
- daw1: (Pharyngula:Prim-5, RNA in situ); (Segmentation:26+ somites, RNA in situ); 1 more
- tmco1: (Pharyngula:Prim-5, RNA in situ); (Segmentation:20-25 somites, RNA in situ); 1 more
- s1pr3a: (Pharyngula:Prim-5, RNA in situ) PMID:26094551
- clptm1: (Segmentation:20-25 somites, RNA in situ); (Pharyngula:Prim-5, RNA in situ); 1 more
- tvp23b (trans-golgi network vesicle protein 23 homolog B (S. cerevisiae)): (Segmentation:20-25 somites, RNA in situ); (Pharyngula:Prim-5, RNA in situ); 1 more
- scp2a: (Segmentation:26+ somites, RNA in situ); (Pharyngula:Prim-5, RNA in situ); 1 more
- atp1a1a.5 (ATPase Na+/K+ transporting subunit alpha 1a, tandem duplicate 5): (Segmentation:26+ somites, RNA in situ); (Segmentation:20-25 somites, RNA in situ); 1 more
- suclg2: (Segmentation:20-25 somites, RNA in situ); (Pharyngula:Prim-5, RNA in situ); 1 more
- tjp1a: (Pharyngula:Prim-5, RNA in situ) PMID:17632043; (Pharyngula:Prim-5, RNA in situ); 2 more
- asl: (Segmentation:26+ somites, RNA in situ); (Segmentation:20-25 somites, RNA in situ); 1 more
- dnaja: (Segmentation:20-25 somites, RNA in situ); (Segmentation:26+ somites, RNA in situ); 1 more
- crebbpa: (Pharyngula:Prim-5, RNA in situ) PMID:26260685
- mgme1: (Segmentation:26+ somites, RNA in situ); (Pharyngula:Prim-5, RNA in situ); 1 more
- fgfr1a (fibroblast growth factor receptor 1a): (Pharyngula:Prim-5, RNA in situ) PMID:23850987; (Pharyngula:Prim-5, RNA in situ) PMID:18089288
- igf1: (Pharyngula:Prim-5, RNA in situ) PMID:24929032
- hs6st2: (Pharyngula:Prim-5, RNA in situ) PMID:17075883
- lama1: (Pharyngula:Prim-5, RNA in situ) PMID:16522196
- cryaba: (Pharyngula:Prim-5, immunohistochemistry) PMID:18406404
- jag1b: (Segmentation:20-25 somites, RNA in situ) PMID:15830385
- vaspb: (Segmentation:20-25 somites, RNA in situ); (Segmentation:26+ somites, RNA in situ); 1 more
- sb:eu747: (Segmentation:26+ somites, RNA in situ); (Pharyngula:Prim-5, RNA in situ); 1 more

Identifier: ZFA:0001679
Synonyms:  immature lens; lens mass; lens vesicle
Parent terms: is a anatomical entity; is a portion of tissue; part of immature eye
